Gene list: Driver genes in SACA
Species: Homo sapiens
Database: IntOGen compendium of mutational cancer drivers
Parent terms: is a Cancer driver genes, all tumour types

Drivers (15):
- BAP1 (BRCA1 associated deubiquitinase 1): activating, (7% of 27 samples, HARTWIG_WGS_SACA_2023)
- NOTCH1 (notch receptor 1): loss of function, (7% of 27 samples, HARTWIG_WGS_SACA_2023); (10% of 21 samples, CBIOP_WXS_ACYC_MDA_2015) | activating, (8% of 24 samples, CBIOP_WXS_ACYC_SANGER_2013)
- TP53 (tumor protein p53): loss of function, (33% of 27 samples, HARTWIG_WGS_SACA_2023)
- SMARCA2 (SWI/SNF related BAF chromatin remodeling complex subunit ATPase 2): activating, (12% of 24 samples, CBIOP_WXS_ACYC_SANGER_2013)
- TYW2 (tRNA wybutosine-synthesizing protein 2): activating, (14% of 21 samples, CBIOP_WXS_ACYC_MDA_2015)
- KMT2C (lysine methyltransferase 2C): loss of function, (11% of 27 samples, HARTWIG_WGS_SACA_2023); (10% of 21 samples, CBIOP_WXS_ACYC_MDA_2015)
- CREBBP (CREB binding lysine acetyltransferase): loss of function, (14% of 21 samples, CBIOP_WXS_ACYC_MDA_2015) | activating, (8% of 24 samples, CBIOP_WXS_ACYC_SANGER_2013)
- PIK3CA (phosphatidylinositol-4,5-bisphosphate 3-kinase catalytic subunit alpha): activating, (11% of 27 samples, HARTWIG_WGS_SACA_2023)
- SPEN (spen family transcriptional repressor): loss of function, (14% of 21 samples, CBIOP_WXS_ACYC_MDA_2015)
- SMARCA4 (SWI/SNF related BAF chromatin remodeling complex subunit ATPase 4): activating, (7% of 27 samples, HARTWIG_WGS_SACA_2023)
- BRAF (B-Raf proto-oncogene, serine/threonine kinase): activating, (7% of 27 samples, HARTWIG_WGS_SACA_2023)
- ARID1B (AT-rich interaction domain 1B): activating, (7% of 27 samples, HARTWIG_WGS_SACA_2023)
- FGFR2 (fibroblast growth factor receptor 2): activating, (8% of 24 samples, CBIOP_WXS_ACYC_SANGER_2013)
- KMT2D (lysine methyltransferase 2D): activating, (7% of 27 samples, HARTWIG_WGS_SACA_2023)
- FAT4 (FAT atypical cadherin 4): activating, (11% of 27 samples, HARTWIG_WGS_SACA_2023)
